increased vascular permeability
Mus musculus (genes given as human orthologs), Harmonizome dataset MPO Gene-Phenotype Associations

greater or faster ability of the blood vessels to permit the passage of substances such as fluid, heat, or gases (Mammalian Phenotype Ontology, MP_0003070)

Link: http://www.informatics.jax.org/searches/Phat.cgi?id=MP:0003070
Set type: phenotype
Association: gene-phenotype associations from phenotyping studies of knockout mice
Measurement: association by various assays depending on phenotype

Genes (33):
ANGPTL4, CTTN, RAMP2, LRP5, SERPING1, INS, MED1, MMP9, CRIM1, ACTA2, ANKRD17, NT5E, C1QTNF5, CBS, ADORA2B, VLDLR, CAV1, NR1H3, GSN, KRT1, GPR17, PECAM1, PROS1, GATA2, GAS6,
NGF, AXL, PLAC8, TRPM4, TIMP1, ID1, NDP, PLVAP
